ZNF141 (zinc finger protein 141)
Homo sapiens, ChEA3, Enrichr query co-occurrence library

Content: the 300 genes that most often appear with the factor in gene lists submitted for enrichment analysis

Co-occurring genes (299):
EGR1 ZNF91 ZNF253 ZNF43 ZNF493 ZNF254 ZNF675 ZNF85 NCOA3 ZNF107 AURKB ZNF100 ZNF431 CHEK2 ZNF486 ZNF626 ZNF682 COLEC11 SERPINB8 ZNF138 LRIG1 ZNF737 ZNF714 ZNF678 ZNF595
ZNF83 PXDN ZNF429 ZNF721 ZNF93 ZNF117 CHD6 HOOK2 ZNF681 ZNF738 HOOK1 LCOR CHD9 PDE4D ZNF92 ZNF506 PDPK1 ZNF718 ZNF420 ZNF33B ZNF430 ZNF680 PKN1 FZD9 ZNF608
INSL6 CENPF PMAIP1 TIA1 BHLHE40 ZIK1 TET1 ZNF606 ZNF302 SLC2A3 ZNF507 ZNF90 ZNF814 CTDSP2 ANKRD36 ZNF121 ZNF10 ZNF780B ZNF573 ZNF292 ZNF708 KNTC1 NR3C2 VAV3 PTP4A3
SENP7 ZNF649 FGFR1 PLEKHA5 CADPS2 SEMA6A KIF20B ZNF480 ZNF813 CXCR4 SORL1 PIGU PNISR MKI67 SATB1 ARHGAP42 POLR1G ZNF701 TRAF3 DDIT4 ZNF529 SGK3 ZNF845 HHAT XRCC2
MYH10 ATAD5 MSH2 ZNF544 ZNF345 EFNA2 HECA CDK6 BCL11A BRWD1 CHML AUTS2 MTF2 HMGCS1 ZNF267 DDR2 RGS2 TXNIP CHD7 PPP1R9A MBTD1 ZNF160 TP53INP1 TNS1 HNRNPU
FOS ZNF566 ZNF423 ZNF570 MELTF DMTF1 PSD3 NKTR ZFP82 RORA CELSR1 RESF1 ZNF732 ZNF439 IKZF2 INSR FAM169A DUSP12 ZNF350 ZNF273 ZNF519 IQGAP2 ENPP4 ZNF432 N4BP2
ZBTB10 MCTP2 TRANK1 CYP1B1 ZNF417 ZMYM2 ASPM POLR1B AKR1B1 VCAN ZNF347 MYEF2 PTBP2 DLEC1 MYO5C SP4 HDAC9 DNMT3A MYCN NRIP1 ZNF711 BCLAF1 LUC7L3 PIK3R1 ZNF280D
ZNF615 ZNF667 ANKRD36B PDE4B LHFPL3 ACVR2B ABCB1 ZEB1 AFF3 NIBAN1 ABCA1 JMJD1C IL7R TRPS1 ZNF33A ZNF224 SLFN13 ZNF850 VSIG2 BMAL2 KIF11 ZNF577 ZNF717 ITM2C SLC25A15
ZNF260 IRS2 LMNB1 ZNF808 ZNF844 DHX15 NR4A2 PDE4DIP ID3 CCND2 ZFP28 DNA2 NREP ZNF256 SYTL2 DCP2 ZNF594 ARL4C AHNAK BAZ2B NASP CNTNAP2 ITPR1 NFE2L3 HOMER1
LPP RNF125 ZNF331 IFI44L MDM4 ZNF483 MYB BPTF ZNF264 ZNF208 ZNF492 KLF12 PCMTD1 GALNT3 CYBRD1 CENPE SINHCAF PDE3B ARGLU1 PCDHB16 IGF2BP1 ID2 RFX3 HELLS ZNF320
CD44 SYNE2 SLC39A10 SLC16A1 CRMP1 HMGB2 PHIP SMIM29 SETBP1 ZNF528 ZNF136 SAMD9 CDCA7 THBS1 NBEA FNBP1L RBM12B CXCL10 CDC7 ADM AKAP12 TOP2A CKS2 ZNF14 ZNF397
IFI16 ZNF268 BUB1 ATP8A1 KIT HERC5 ANK3 TNFAIP3 PRP4K ZNF525 STRBP DCLK1 LRBA NR4A3 INPP4B ARID5B ADGRV1 CHAF1A GLDC ZNF470 VLDLR SALL4 FOXO1 RNPC3
